Organism: Homo sapiens
Source: ChEA3 tissue library, skin
Content: genes co-expressed with the factor in samples of this tissue

Co-expressed genes (300):
ARFGEF2, LNPEP, ARHGEF12, MBNL3, GAS7, DMXL1, DENND4C, ATP11B, SESN3, RAPGEF5, RALGAPA1, BLTP1, CRYBG3, ZNF460, UTRN, CEP350, ESYT2, PNRC1, SETX, HERC1, TLR1, VPS13D, MYCBP2, GAB1, AHNAK,
ERAP1, APOL6, ARHGAP5, SPG11, BRAF, FGL2, MACF1, FPR3, SYNE2, MPEG1, VPS13C, ELK4, RBL2, DICER1, LRBA, MGAT4A, DIP2B, ACAP2, SPAG9, HIPK3, F13A1, KIF13B, BCL2, MAP3K2, MED13,
ITPR2, PLXDC2, WDFY3, ITSN2, AKAP13, RPS6KA3, LYST, MEGF9, HECTD1, HLA-DPA1, TAOK1, AC069063.1, SP3, TET2, DDX6, HLA-DPB1, MON2, ARHGAP32, IL16, SP1, RELL1, KDM7A, ITGA9, SACK1B, FRYL,
HLA-E, DSC3, RELCH, ZBTB37, CMKLR1, BRWD1, SELENOP, KDM3A, RASSF2, HLA-DRA, NOTCH2NLA, CD93, STAB1, HLA-DMB, MBNL1, ZNF704, ASH1L, CSGALNACT1, CYP7B1, AKAP11, SPARCL1, CSF1R, UBR3, PIK3CG, DSP,
CNOT6L, IL10RA, FRMD4B, ACOX1, ATG2B, FCGR2B, MNDA, ZC3H12C, U51561.1, ITPR1, NBPF19, ZDHHC20, LDLRAD4, ITGAV, PPP4R3B, SMG1, KCTD12, DOP1A, CD74, SMG1P3, CPVL, MEF2A, PIK3R1, DSC1, PRKCH,
BTK, GBP2, RNF169, SNRK, RAPH1, VAV3, SMCHD1, MS4A6A, SLCO2B1, ABCA12, AQP1, NIPBL, CLASP2, MRC1, ANKHD1, PAG1, ARHGEF6, LRRK2, PTPRE, SIGLEC6, LPAR6, TNFSF10, ABHD2, KAT6A, SOS2,
ANK2, CTNND1, PLCG2, CTSS, PARM1, JAK2, SLC40A1, APPL1, RAB27B, CYBB, NRSN1, TRIP12, MYO9A, GUCY1A1, BACH1, NTRK2, WDR26, MTUS1, MED13L, USP24, STRN, IDE, PPP1R12B, WWP1, ZBTB10,
GNA13, JAML, MARCHF1, SNX13, PTPRJ, RALGAPA2, CD200R1, ZNRF2, CREG1, HLA-DRB3, C1orf21, PURB, VCPIP1, CD53, RESF1, NEBL, GAREM1, CLEC10A, TXNIP, DCLK1, NOTCH2, DYRK1A, PTPRB, B4GALNT2, ATM,
GIMAP4, CCR2, MS4A4A, HCK, HLA-DRB1, MAN1A1, FOLR2, ABCA6, FLG2, PLD1, BMP2K, ITGAM, TNKS2, SMG1P1, AFF4, RANBP2, TRAPPC8, SPTBN1, NDUFB4P6, COL6A5, ENDOD1, NFATC2, GPR34, PBRM1, TCP11L2,
DSG1, AKAP9, GIMAP6, KLHL24, ANKRD12, PIK3C2G, PCNX1, NPL, PTAR1, ALOX5, EPC2, KMT2C, SYNE1, CALCRL, BIRC6, AC022819.1, PTGER4, OSBPL8, ENTPD1, FLG, BTAF1, SPRED1, LAPTM5, PARP8, VPS13A,
UBN2, CPA3, PANK3, TIGD1, SECISBP2L, ELF1, ZZEF1, TLR8, GIMAP5, PCM1, PIK3AP1, KIDINS220, PTBP3, CCR1, DISC1, XRN1, TRPS1, GNB4, SCARB2, ARAP2, ZEB2, MAN1A2, RGS5, FBXL3, SIGLEC1,
ANKRD17, VSIG4, CD48, SLK, SYNE3, FARP2, GPR79P, SOS1, SNX10, CDON, CYLD, MFAP3L, PRKD3, CCSER1, AC004022.8, DENND6A, SYK, PDSS1P1, ABCA8, FBXO28, GASK1B, TFEC, ARHGAP30, LPP, ARHGAP42

Transcription factor: AHR (aryl hydrocarbon receptor)
